Gene set: Rheumatic Mitral Stenosis
Species: Homo sapiens
Database: Harmonizome dataset DisGeNET Gene-Disease Associations
Link: https://www.disgenet.org/browser/0/1/0/C0264766
Set type: disease
Association: gene-disease associations curated from genetic association studies
Measurement: genetic association by data aggregation from genome-wide association and other genetic association studies

Genes (12):
ADRB2 AGER BFAR CPB2 HLA-DPB1 HLA-DQA1 MMP3 NR1H4 PRL SERPINE1 SULT1E1 TIMP1
